Relations of Homo sapiens MSMB in curated interaction databases, through Pathway Commons

MSMB interacts with ACP3 (BioGRID) [PMID 24981860]; ADAM11 (BioGRID) [PMID 33961781]; APP (BioGRID) [PMID 21832049]; ARF6 (BioGRID) [PMID 33961781]; AZGP1 (BioGRID) [PMID 24981860]; BMP1 (BioGRID) [PMID 33961781]; C4A (BioGRID) [PMID 33961781]; CHST3 (BioGRID) [PMID 33961781]; CRISP2 (BioGRID) [PMID 35063506]; CRISP3 (BioGRID) [PMID 35063506]; CSTA (BioGRID) [PMID 24981860]; DCAF6 (BioGRID) [PMID 33961781]; DDX19B (BioGRID) [PMID 33961781]; DNPEP (BioGRID) [PMID 33961781]; HAT1 (IntAct/BioGRID) [PMID 24981860]; HNF4A (BIND) [PMID 14988562]; HTRA1 (BioGRID) [PMID 33961781]; KLK3 (BioGRID) [PMID 24981860]; LINGO1 (BioGRID) [PMID 33961781]; LRP11 (BioGRID) [PMID 33961781]; NPC2 (BioGRID) [PMID 33961781]; NTAQ1 (BioGRID) [PMID 33961781]; OAF (BioGRID) [PMID 33961781]; PEX6 (BioGRID) [PMID 33961781]; PLAT (BioGRID) [PMID 33961781].
MSMB interacts with PLXNA1 (BioGRID) [PMID 33961781]; PRSS12 (BioGRID) [PMID 33961781]; RPL23 (BioGRID) [PMID 33961781]; SEH1L (BioGRID) [PMID 24981860]; SEMA6A (BioGRID) [PMID 33961781]; SEMG1 (BioGRID) [PMID 24981860]; SEMG2 (BioGRID) [PMID 24981860]; SGTA (IntAct/BioGRID) [PMID 25416956]; SLC4A7 (BioGRID) [PMID 33961781]; SLCO1A2 (BioGRID) [PMID 33961781]; SLIT2 (BioGRID) [PMID 33961781]; ST3GAL4 (BioGRID) [PMID 33961781]; ST3GAL6 (BioGRID) [PMID 33961781]; TIMP3 (BioGRID) [PMID 33961781]; TMEM67 (BioGRID) [PMID 33961781]; TSEN15 (BioGRID) [PMID 33961781]; TUBB8 (BioGRID) [PMID 33961781]; UTP4 (BioGRID) [PMID 33961781]; VCAN (BioGRID) [PMID 33961781]; WNT5A (BioGRID) [PMID 33961781]; ZER1 (BioGRID) [PMID 33961781]; ZNF146 (BioGRID) [PMID 33961781]; ZNF696 (BioGRID) [PMID 33961781].